microRNA: rno-miR-182
Species: Rattus norvegicus
Database: miRDB v6.0
Method: targets predicted by MirTarget, scored from 50 to 100; a score above 80 is most likely real

Predicted targets, score 80 to 90 (112):
Adam10, Ago1, Ahcyl1, Arel1, Arf4, B4galt6, C2cd2, Cacna1b, Casp2, Ccr5, Cdo1, Cfl1, Chmp5, Cited2, Clptm1l, Cnnm3, Cyrib, Dcun1d1, Dennd10, Dscam, Dyrk2, Ebf3, Ednrb, Eif3a, Eif3j,
Elapor2, Ezr, Fam168a, Fam216a, Flnb, Flot1, Fmr1, Gabrb1, Gpr85, Gprc5b, Grem1, Grhl2, Gxylt1, Hbegf, Hmgcll1, Igsf3, Ints6, Jmjd1c, Kdm2b, Klhl4, Kpna3, Lcn9, Map2k1, Mdh1b, Mecom,
Mtch2, N4bp1, Nckap1, Opn3, Pafah1b1, Pcdh18, Pdgfra, Pex5, Phf20l1, Phyhipl, Plppr4, Pnpla2, Pola1, Ppil1, Ppp1r7, Ppp3r1, Prdm1, Prr3, Prtg, Pygo2, Rab10, Rab6b, Rad23b, Ralgapb, Rcor1,
Reck, Retreg1, Rhobtb1, Ric3, Rnf144b, Rwdd4, Septin7, Sft2d3, Sh3bp4, Slc23a2, Slc2a12, Slc35d1, Slc5a9, Smad1, Spry4, Stag1, Stk10, Taf15, Tenm4, Thbs2, Tle4, Tmem260, Tnks, Tns3, Tob1,
Tpd52l3, Tpgs2, Tut4, Ube2h, Usp6nl, Vldlr, Vps26b, Wdr5b, Wwc2, Xkr4, Zdhhc2, Zfand5

Predicted targets, score 90 to 100 (74):
Bcl2l12, Pbx2, Pc, Lrriq3, Arhgef3, Mitf, Pcnx1, Chat, Elavl4, Tmem50b, Anxa11, Elmo1, Yipf4, Slc44a2, Tox, Nrn1, Lrrc63, Nus1, Ncald, Pdzd8, Lmtk2, Septin9, Mbnl2, Siral2, Rarg,
Wnt4, Kdelr2, Frs2, Mak, Inpp5a, Hook3, Bnip3, Chst1, Cep83, Ankrd27, Sez6l2, Vezt, Atad2, Usp13, Zfp36l1, Aldh6a1, Rgs17, Foxo3, Gpr22, Tcf7l2, Ahr, Camsap2, Slitrk4, Rnf208, Evi5,
Adgrl2, Ppp4r2, Gli2, Clock, L1cam, Prelid3b, Cttn, Champ1, Il2rg, Tagln3, Tmem47, Tmem170b, Ano6, Nadk2, Tmem115, Adcy6, Nexmif, Add3, Vamp3, Dock9, Whr1, Has2, Mtss1, Slc39a1

Transcript models since retired from RefSeq, score 80 or more (4):
- NM_001106384
- NM_001109554
- NM_001134361
- NM_001271202
